GO term: adenine transport
Species: Gallus gallus
Database: Gene Ontology annotations
Description: The directed movement of adenine, 6-aminopurine, into, out of or within a cell, or between cells, by means of some agent such as a transporter or pore.
Identifier: GO:0015853
Synonyms: adenine transmembrane transport
Parent terms: is a purine nucleobase transport
Aspect: biological process
Evidence codes: IEA electronic annotation

Genes annotated directly (2):
- SLC29A1 (solute carrier family 29 member 1): involved in, IEA
- SLC43A3 (solute carrier family 43 member 3): involved in, IEA
